Organism: Homo sapiens
Source: Harmonizome dataset HMDB Metabolites of Enzymes
Set type: metabolite
Association: protein-metabolite associations by manual literature curation
Measurement: association by literature curation

Genes (34):
APOA1, APOA4, APOA5, APOB, APOC3, APOE, CD36, CEL, CES1, CETP, CPT1A, CPT1B, CPT2, DGAT1, DGAT2, LIPA, LIPC, LIPE, LIPF, LIPG, LPL, MGLL, MOGAT1, MOGAT2, MOGAT3,
MTTP, P4HB, PLB1, PNLIP, PNLIPRP1, PNLIPRP2, PNPLA3, PNPLA4, SLC27A1

Gene set: TG(16:0/15:0/18:3(9Z,12Z,15Z))
Link: http://www.hmdb.ca/metabolites/HMDB43878
